MCMBP
Homo sapiens, miEAA, NPInter mature

microRNAs (2):
hsa-miR-342-3p, hsa-miR-551b-5p
